# TG(22:4(7Z,10Z,13Z,16Z)/22:1(13Z)/22:6(4Z,7Z,10Z,13Z,16Z,19Z))

Organism: Homo sapiens
Source: Harmonizome dataset HMDB Metabolites of Enzymes
Set type: metabolite
Association: protein-metabolite associations by manual literature curation
Measurement: association by literature curation

Genes (34):
- PLB1 (phospholipase B1)
- LIPF (lipase F, gastric type)
- PNPLA3 (patatin like domain 3, 1-acylglycerol-3-phosphate O-acyltransferase)
- LIPE (lipase E, hormone sensitive type)
- CD36 (CD36 molecule (CD36 blood group))
- PNLIPRP1 (pancreatic lipase related protein 1)
- APOC3 (apolipoprotein C3)
- CPT1A (carnitine palmitoyltransferase 1A)
- MOGAT1 (monoacylglycerol O-acyltransferase 1)
- CPT2 (carnitine palmitoyltransferase 2)
- LPL (lipoprotein lipase)
- CES1 (carboxylesterase 1)
- MTTP (microsomal triglyceride transfer protein)
- APOA1 (apolipoprotein A1)
- PNPLA4 (patatin like domain 4, phospholipase and triacylglycerol lipase)
- CETP (cholesteryl ester transfer protein)
- LIPA (lipase A, lysosomal acid type)
- MOGAT3 (monoacylglycerol O-acyltransferase 3)
- APOE (apolipoprotein E)
- P4HB (prolyl 4-hydroxylase subunit beta)
- LIPG (lipase G, endothelial type)
- APOA5 (apolipoprotein A5)
- CEL (carboxyl ester lipase)
- MGLL (monoglyceride lipase)
- PNLIP (pancreatic lipase)
- DGAT2 (diacylglycerol O-acyltransferase 2)
- LIPC (lipase C, hepatic type)
- CPT1B (carnitine palmitoyltransferase 1B)
- MOGAT2 (monoacylglycerol O-acyltransferase 2)
- DGAT1 (diacylglycerol O-acyltransferase 1)
- APOB (apolipoprotein B)
- SLC27A1 (solute carrier family 27 member 1)
- APOA4 (apolipoprotein A4)
- PNLIPRP2 (pancreatic lipase related protein 2 (gene/pseudogene))

Link: http://www.hmdb.ca/metabolites/HMDB54764
